Organism: Candidozyma auris
Source: Gene Ontology annotations
Aspect: biological process
Evidence codes: IEA electronic annotation

Genes annotated directly (1):
- B9J08_000492: acts upstream of or within, IEA

GO term: actin filament bundle retrograde transport
A process of actin filament bundle distribution that results in the arrangement of actin filament bundles from the periphery toward the interior of the cell.
Identifier: GO:0061573
Parent terms: is a actin filament bundle distribution
